Organism: Escherichia coli K-12
Source: Gene Ontology annotations
Aspect: biological process
Evidence codes: EXP inferred from experiment; IBA biological aspect of ancestor; IEA electronic annotation; IMP mutant phenotype

Genes annotated directly (5):
- brnQ (branched chain amino acid transporter BrnQ): acts upstream of or within, IMP PMID:4590465; IMP PMID:4945181 | involved in, IBA
- leuE (leucine exporter): acts upstream of or within, IMP PMID:16098526 | involved in, IBA
- livJ (branched chain amino acid/phenylalanine ABC transporter periplasmic binding protein): acts upstream of or within, IMP PMID:323236 | involved in, IBA; IEA
- livK: acts upstream of or within, EXP PMID:2195019; IMP PMID:323236 | involved in, IBA; IEA
- yjeH (L-methionine/branched chain amino acid exporter): acts upstream of or within, IMP PMID:26319875

Further genes annotated to more specific terms (1):
- livH (branched chain amino acid/phenylalanine ABC transporter membrane subunit LivH)

GO term: L-leucine transport
The directed movement of L-leucine, 2-amino-4-methylpentanoic acid, into, out of or within a cell, or between cells, by means of some agent such as a transporter or pore.
Identifier: GO:0015820
Parent terms: is a branched-chain amino acid transport; is a neutral amino acid transport; is a L-amino acid transport
Child terms with annotated genes: L-leucine import across plasma membrane (1)
